Organism: Mus musculus
Source: Mouse Genome Informatics, Mammalian Phenotype annotations of single-gene genotypes

Genes whose perturbation gives this phenotype (6):
- Aldh1a3 (aldehyde dehydrogenase family 1, subfamily A3): Aldh1a3<tm1.1Pcn>/Aldh1a3<tm1.1Pcn> PMID:14623956; Aldh1a3<tm1Gdu>/Aldh1a3<tm1Gdu> PMID:16611695
- Cdkn2a (cyclin dependent kinase inhibitor 2A): Cdkn2a<tm1Cjs>/Cdkn2a<tm1Cjs> PMID:11891301; Cdkn2a<tm1Rdp>/Cdkn2a<tm1Rdp> PMID:16620915; Cdkn2a<em2Cjs>/Cdkn2a<em2Cjs> PMID:28652370
- Notch2 (notch 2): Notch2<tm1Grid>/Notch2<tm1Grid> PMID:11171333
- Rarb (retinoic acid receptor, beta): Rarb<tm2.1Ipc>/Rarb<tm2.1Ipc> PMID:11857787; Rarb<tm1Mma>/Rarb<tm1Mma> PMID:9240560; Rarb<tm1Ipc>/Rarb<tm1Ipc> PMID:9240560
- Rxra (retinoid X receptor alpha): Rxra<tm1.1Pcn>/Rxra<tm1.1Pcn> PMID:19255444
- Stra6 (stimulated by retinoic acid gene 6): Stra6<tm1Nbg>/Stra6<tm1Nbg> PMID:22467576

Phenotype: persistent hyperplastic primary vitreous
persistence of the embryonic fibrovascular mesodermal tissue located between the optic cup and lens vesicle that normally regresses during the development of the vitreous body
Identifier: MP:0010711
Synonyms: persistent hyperplasia of primary vitreous; retrolenticular membrane
Parent terms: is a abnormal primary vitreous morphology
